Organism: Homo sapiens
Source: Enrichr library Rummagene signatures
Set type: gene sets mined from supplementary tables of open-access papers
Resource: https://rummagene.com/

Labelled down (53):
POLE4 CDCA8 TFRC SPAG5 NUP205 CKS2 PMS2 KIF4B PRPS1 CHEK2 MLH1 IPO7 RANBP1 RFC2 ILF3 AK2 MRE11 RFC1 POLD2 HUS1 CTPS1 TRIP13 MKI67 NOLC1 BUB1B
PPP1R8 PAICS CDCA3 SYNCRIP TK1 RAN ZW10 ING3 NUP153 BARD1 CKS1B KIF4A KPNA2 PRKDC AURKA RACGAP1 RBBP7 GSPT1 PHF5A LYAR MSH2 EIF2S1 CTCF MCM6 POLD3
XRCC6 EED PLK1

Gene set: PMC5364060-NIHMS808256-supplement-supp table1.xlsx-ST1a-LS Pathways Down - Genes-E2F Targets
Study: PMC5364060
